atrial septum morphogenesis
Rattus norvegicus, Gene Ontology annotations

The developmental process in which atrial septum is generated and organized. The atrial septum separates the upper chambers (the atria) of the heart from one another.

Identifier: GO:0060413
Synonyms: interatrial septum morphogenesis
Parent terms: is a cardiac septum morphogenesis; part of cardiac atrium morphogenesis; part of atrial septum development
Child terms with annotated genes: atrial septum primum morphogenesis (5); atrial septum secundum morphogenesis (2)
Aspect: biological process
Evidence codes: IEA electronic annotation; ISO sequence orthology

Genes annotated directly: acts upstream of or within, ISO (5):
Cfc1, Gja5, Smo, Tbx5, Ccn1

Genes annotated directly: involved in, IEA; ISO (5):
Zfpm1 Tbx20 Hey2 Isl1 Gata4

Genes annotated directly: involved in, ISO (4):
Bmpr2, Nkx2-5, Notch2, Tgfb2

Further genes annotated to more specific terms (3):
Acvr1, Nsd2, Sox4
